Gene set: MicroRNAs in cardiomyocyte hypertrophy
Species: Homo sapiens
Database: Enrichr library BioPlanet 2019
Set type: genes taking part in a curated pathway
Resource: https://tripod.nih.gov/bioplanet/

Genes (85):
EGF, MAPK14, MAP2K3, PIK3CB, LRP6, IGF1, CTNNB1, CALM2, IGF1R, HDAC7, PIK3CD, EDN1, CAMK2D, RAC1, PIK3R2, MAP2K5, MAPK8, CALM1, NFKB1, PPP3CA, IKBKB, CTF1, MAPK7, MAPK4, STAT3,
MAP2K2, FGFR2, CDK9, PIK3CG, ROCK2, CALM3, MAP2K1, IKBKE, HDAC4, DVL1, LRP5, MYLK, AKT2, MTOR, PIK3R1, NFATC4, RHOA, RCAN1, CISH, HDAC5, PRKCB, MAP3K14, CDK7, EIF2B5, GATA4,
NPPA, MYEF2, MAP2K4, NRG1, PLA2G2A, AGT, RAF1, TAB1, IL6ST, CHUK, PPP3CB, TGFB1, GSK3B, AKT1, FZD1, MYLK3, PIK3CA, LIF, HDAC9, PIK3R3, MAP2K6, ROCK1, MAPK3, FZD2, NPPB,
MAP2K7, WNT3A, PLCB2, IKBKG, WNT5A, TNF, FGF2, PRKG1, PDPK1, MAPK1
